Organism: Homo sapiens
Source: Harmonizome dataset PFOCR Pathway Figure Associations 2023
Set type: pathway

Genes (7):
C4A, C4B, C7, CR1, CR2, CS, MASP2

Set: PMC2656226__F9
Complement pathway altered in disease (Pathway Figure Optical Character Recognition, )
Study: PMC2656226
Link: https://pfocr.wikipathways.org/figures/PMC2656226__F9.html
